Organism: Saccharomyces cerevisiae S288C
Source: Gene Ontology annotations
Aspect: biological process
Evidence codes: IBA biological aspect of ancestor; IEA electronic annotation; NAS non-traceable author statement

Genes annotated directly (5):
- BRF1 (transcription factor TFIIIB subunit BRF1): involved in, IEA; IBA
- RPB4 (DNA-directed RNA polymerase II subunit RPB4): involved in, NAS PMID:16357218; IEA
- RPB7 (DNA-directed RNA polymerase II subunit RPB7): involved in, NAS PMID:16357218; IEA
- SPT15 (TATA-binding protein): involved in, IEA; IBA
- SUA7 (transcription factor SUA7): involved in, IEA; IBA

Genes annotated directly: involved in, IEA (7):
TAF9, RPC25, RPA43, TAF4, RPC17, TAF10, TAF12

Complexes and other annotated entities (1):
- RPB4-RPB7 subcomplex: involved in, NAS PMID:16357218

Further genes annotated to more specific terms (105):
- SRB4 (Srb4p)
- CCL1 (TFIIH complex kinase subunit CCL1)
- TAF5 (chromatin modification protein)
- DST1 (transcription elongation factor DST1)
- RPB11 (DNA-directed RNA polymerase II core subunit RPB11)
- TFG1 (transcription factor IIF subunit TFG1)
- NUT2 (mediator complex subunit NUT2)
- RPA34 (DNA-directed RNA polymerase I subunit RPA34)
- RPC82 (DNA-directed RNA polymerase III subunit C82)
- RRN6 (Rrn6p)
- TOA1
- MED4 (Med4p)
- REB1 (DNA-binding protein REB1)
- CSE2 (Cse2p)
- TAF1 (histone acetyltransferase)
- RPO26 (DNA-directed RNA polymerase core subunit RPO26)
- RPC19 (DNA-directed RNA polymerase core subunit RPC19)
- BDP1 (transcription factor TFIIIB subunit BDP1)
- NCB2 (negative cofactor 2 transcription regulator complex subunit NCB2)
- MED2 (Med2p)
- SWR1 (chromatin-remodeling protein SWR1)
- MED7 (mediator complex subunit MED7)
- SNF2 (SWI/SNF catalytic subunit SNF2)
- RPA14 (DNA-directed RNA polymerase I subunit RPA14)
- SOH1 (mediator complex subunit SOH1)
- MED8 (RNA polymerase II mediator complex subunit MED8)
- DAL81 (Dal81p)
- TFB2 (TFIIH/NER complex subunit TFB2)
- RPC31 (DNA-directed RNA polymerase III subunit C31)
- RGR1 (Rgr1p)
- RPB2 (DNA-directed RNA polymerase II core subunit RPB2)
- SRB5 (Srb5p)
- TFC4 (transcription factor TFIIIC subunit TFC4)
- TRI1 (Tri1p)
- RPO31 (DNA-directed RNA polymerase III core subunit RPO31)
- TFC8 (transcription factor TFIIIC subunit TFC8)
- RPA135 (DNA-directed RNA polymerase I core subunit RPA135)
- TAF14 (TATA-binding protein-associated factor TAF14)
- TFA1 (transcription factor TFIIE subunit TFA1)
- SIN4 (Sin4p)
- SRB7 (Srb7p)
- MTF1 (RNA polymerase specificity factor)
- TFG2 (transcription factor IIF subunit TFG2)
- ELF1 (Elf1p)
- MED6 (mediator complex subunit MED6)
- TFC1 (transcription factor TFIIIC subunit TFC1)
- TFB6 (TFIIH complex subunit TFB6)
- SRB2 (Srb2p)
- TFB1 (TFIIH/NER complex subunit TFB1)
- RPO21 (DNA-directed RNA polymerase II core subunit RPO21)
- KIN28 (TFIIH complex serine/threonine-protein kinase subunit KIN28)
- RPB9 (DNA-directed RNA polymerase II core subunit RPB9)
- NHP6A (high-mobility group nucleosome-binding protein)
- RPC37 (DNA-directed RNA polymerase III subunit C37)
- YTA7 (chromatin segregase YTA7)
- RRN11 (Rrn11p)
- SET3 (histone-binding protein SET3)
- RPB8 (DNA-directed RNA polymerase core subunit RPB8)
- RRN5 (Rrn5p)
- MED11 (Med11p)
- SPT16 (chromatin-remodeling protein SPT16)
- TAF2
- RAD3 (TFIIH/NER complex ATP-dependent 5'-3' DNA helicase subunit RAD3)
- BUR6 (negative cofactor 2 transcription regulator complex subunit BUR6)
- SSL1 (TFIIH/NER complex subunit SSL1)
- TFA2 (transcription factor TFIIE subunit TFA2)
- RPC11 (DNA-directed RNA polymerase III core subunit RPC11)
- TAF11 (TATA-binding protein-associated factor TAF11)
- TFC6 (transcription factor TFIIIC subunit TFC6)
- ROX3 (Rox3p)
- TFB3 (TFIIH/NER complex subunit TFB3)
- UAF30 (Uaf30p)
- RPB10 (DNA-directed RNA polymerase core subunit RPB10)
- SSL2 (TFIIH/NER complex ATPase/helicase subunit SSL2)
- SRB6 (Srb6p)
- RPC40 (DNA-directed RNA polymerase core subunit RPC40)
- TFC3 (transcription factor TFIIIC subunit TFC3)
- RPC53 (DNA-directed RNA polymerase III subunit C53)
- RPA190 (DNA-directed RNA polymerase I core subunit RPA190)
- TOA2
- TAF13 (Taf13p)
- RPA12 (DNA-directed RNA polymerase I core subunit RPA12)
- TAF6 (TATA-binding protein-associated factor TAF6)
- SSU72 (RNA polymerase II subunit A C-terminal domain phosphatase)
- HMO1 (Hmo1p)
- NUT1 (Nut1p)
- RPC34 (DNA-directed RNA polymerase III subunit C34)
- RRN3 (rDNA-binding RNA polymerase I transcriptional factor)
- RPC10 (DNA-directed RNA polymerase core subunit RPC10)
- TFC7 (transcription factor TFIIIC subunit TFC7)
- SWD3 (Swd3p)
- TAF7 (TATA-binding protein-associated factor TAF7)
- TFB5 (TFIIH complex subunit TFB5)
- MED1 (Med1p)
- RPB5 (DNA-directed RNA polymerase core subunit RPB5)
- TFB4 (TFIIH/NER complex subunit TFB4)
- RPB3 (DNA-directed RNA polymerase II core subunit RPB3)
- RPA49 (DNA-directed RNA polymerase I subunit RPA49)
- NHP6B (high-mobility group nucleosome-binding protein)
- RET1 (DNA-directed RNA polymerase III core subunit RET1)
- GAL11 (Gal11p)
- HOT1 (Hot1p)
- PGD1 (Pgd1p)
- SUB1 (chromatin-binding transcription coactivator SUB1)
- RRN7 (Rrn7p)

GO term: DNA-templated transcription initiation
The initial step of transcription, consisting of the assembly of the RNA polymerase preinitiation complex (PIC) at a gene promoter, as well as the formation of the first few bonds of the RNA transcript. Transcription initiation includes abortive initiation events, which occur when the first few nucleotides are repeatedly synthesized and then released, and ends when promoter clearance takes place.
Identifier: GO:0006352
Synonyms: DNA-dependent RNA polymerase complex assembly at promoter; DNA-dependent transcription, initiation; DNA-templated transcription, initiation; initiation of DNA-dependent transcription; initiation of transcription, DNA-dependent
Parent terms: is a RNA biosynthetic process; part of DNA-templated transcription
Child terms with annotated genes: DNA-templated transcription open complex formation (7); DNA-templated transcriptional start site selection (8); transcription initiation at RNA polymerase I promoter (22); transcription initiation at RNA polymerase II promoter (80); transcription initiation at RNA polymerase III promoter (29); transcription initiation at mitochondrial promoter (1); transcription preinitiation complex assembly (48)
